Organism: Homo sapiens
Source: ChEA3 tissue library, pancreas
Content: genes co-expressed with the factor in samples of this tissue

Co-expressed genes (300):
KLHL11, SNIP1, WAPL, PGGT1B, RSPH4A, UBE2W, PHF24, ZNF518B, CCDC126, ISCA1, MEMO1P1, ZNF398, EAF1, AC002543.2, TRIM39, ZXDA, RUNDC3B, UPRT, ZRANB1, CFAP210, TULP4, STX12, ARMC2, KDM4C, CEP97,
SAXO2, RP11-453N18.1, SMU1, SYCP2L, ZNF624, ZNF44, UBE3A, CLCA3P, PRDM10, FAM169A, ABCB4, DHX57, BMAL1, ADGRG3, TLK2, AADACL3, RIOK2, RP11-72B4.2, CHRNA1, ZBTB6, ABHD17B, MYNN, OR56A7P, GH2, TATDN1P1,
OR51G1, HSPD1P10, RLF, CPQ, ZNF473, POLR3F, ZNF614, ZNF134, TIPARP, IL6R, GRK7, BNIP3P40, CEP164P1, RPS9P1, RP11-351I24.3, CXADRP3, PKD1L3, APOBEC4, VN2R3P, ZNF410, PPIHP1, CFAP47, RP11-578F21.6, SLC6A13, BRWD1P2,
ANO4, UBE3AP2, CES5A, RP11-606M12.1, IGBP1P4, JAKMIP2, RP11-1109M24.7, TMEM39A, MYL1, CTC-412M14.5, C8orf44-SGK3, AC010878.3, ACTR3BP4, HTR4, RP11-119H12.3, RP11-1109M24.12, RP5-1155K23.4, OR10R3P, HECTD2, PABPC1P7, RP11-21I4.2, OSCP1, ART1, RP11-526I8.2, RP11-389C8.1,
RASGEF1B, RP11-366M4.11, FNDC7, RP11-19P22.6, MRPS31P4, MTCO1P4, CTD-3145H4.1, YBX1P7, SPATA31C2, RP11-222O23.1, RP13-539F13.2, RP11-753C18.8, BNIP3P32, RP11-467I20.5, IGLVIVOR22-2, RPL30P13, RPL32P9, RP11-637O19.3, BPIFB2, ARL4A, LL0XNC01-240C2.1, KRTAP19-9P, OR1P1, RP5-930J4.5, AC009091.1,
BPIFB9P, RP11-137P24.5, AC068287.1, AF238380.8, CST8, C1GALT1P3, OR4C50P, GABRR1, USP9YP26, RP11-266I3.8, BOLA3P4, RP11-646J21.7, RP1-276J11.3, RP11-822E23.3, ZFP37, CCDC158, SCGB1D5P, MMP27, MARK2P15, SLC9B1P3, OR4C12, RP4-560B9.6, IGHVII-74-1, OR4A16, XXBAC-BPG34I8.3,
OR5BS1, CTBP2P1, DEFB105A, OR9R1P, GPBP1, RP11-1006G14.5, SPOPL, TMT1AP1, RP11-143H17.1, RP11-571I18.2, OR9N1P, RP11-644F5.17, ZNF143, NIFKP1, TARDBPP1, TMPOP1, ANP32BP2, NMD3P2, CTF2P, ZNF35, LA16C-306E5.1, RAB39A, RP11-65B23.3, AC066692.3, RPL21P54,
TSPYL6, AC108039.3, RPL21P3, XBP1P1, TRPM7, OR9Q1, AGGF1P8, CATSPERD, ZNF484, RP11-111F5.6, RP11-96K14.1, ZNF644, RP11-343C2.7, GAPDHP45, SEPTIN14P4, RP11-390P2.2, TRMO, PNPLA8, ZNF209P, RP11-123C21.1, RPS3AP33, SPINK6, AC019206.1, RP11-407P15.1, IFIT6P,
RP3-415N12.1, LIN7C, AC055876.1, HMGB1P14, RP11-561O4.1, RP11-277P12.6, NOXRED1, ELL2P1, RP11-686D22.6, RP1-199J3.5, RP11-29O13.1, MDH1B, WI2-89927D4.1, RP11-365O16.1, DMXL1, NPM1P49, POLR2M, ACRV1, DBIL5P2, MAP3K4, CLEC6A, PLSCR2, TIMM8AP1, RPS15AP5, GAPVD1,
RP1-228P16.7, RGPD3, H2BW2, METTL14, CEP85L, RP11-885B4.2, RP11-162A12.3, CAB39P1, ZNF776, AC243756.1, ZNF812P, VRK2, AC138517.4, KCNIP1, TOGARAM1, TBCEL, RTP1, ZNF267, CBX5P1, CTB-152G17.5, CTD-2522E6.4, THUMPD1P1, RP11-64K12.1, GJC3, ZIK1,
GOLGA6B, MATR3, ZBTB10, USP15, FBXO30, ZNF541, RARRES2P11, RP11-1099M24.8, FBXL5, UPF3AP1, TBK1, RP11-370B6.1, RPL23AP12, SPATA7, NF1P7, RP11-447H19.1, PPM1D, RP11-331H13.1, LRRC55, C1GALT1, RAD21L1, ZNF415, EEF1A1P2, BRINP1, IQCB1,
BCLAF1, PPP4R2, GALNTL5, TIAM1, RPL23AP64, FRS2, SLCO6A1, ZNF451, ZNF81, RP11-106M3.5, PGPEP1L, DCAF4L1, RP11-863K10.4, FAM180B, CTC-308K20.4, SNX4, MTND5P35, PRR13P4, BLACE, FRG1FP, BLTP3B, NDUFS5P1, SPAST, RPL21P44, GOLGA8IP

Transcription factor: SP4 (Sp4 transcription factor)
